# anteriorly rotated ears

Organism: Mus musculus
Source: Mouse Genome Informatics, Mammalian Phenotype annotations of single-gene genotypes

outer ears that are positioned such that the ears are turned forward relative to the anterior-posterior body axis, but the ears emerge from the head at the usual position

Genes whose perturbation gives this phenotype (1):
- Ednra (endothelin receptor type A): Ednra<tm6(Edn1)Hku>/Ednra<+> PMID:19017795

Identifier: MP:0003716
Synonyms: anteverted pinnae
Parent terms: is a abnormal ear rotation
